Organism: Homo sapiens
Source: DGIdb

Targets (11):
- ADAM10 (ADAM metallopeptidase domain 10): DTC
- ADAM17 (ADAM metallopeptidase domain 17): DTC
- MMP1 (matrix metallopeptidase 1): inhibitor; ChEMBL, GuideToPharmacology
- MMP10 (matrix metallopeptidase 10): inhibitor; GuideToPharmacology
- MMP12 (matrix metallopeptidase 12): inhibitor; ChEMBL
- MMP13 (matrix metallopeptidase 13): inhibitor; GuideToPharmacology
- MMP2 (matrix metallopeptidase 2): inhibitor; ChEMBL, GuideToPharmacology, TEND, TTD, TdgClinicalTrial
- MMP3 (matrix metallopeptidase 3): inhibitor; ChEMBL, GuideToPharmacology, TEND, TdgClinicalTrial
- MMP7 (matrix metallopeptidase 7): inhibitor; ChEMBL, GuideToPharmacology, TTD
- MMP8 (matrix metallopeptidase 8): inhibitor; GuideToPharmacology
- MMP9 (matrix metallopeptidase 9): inhibitor; ChEMBL, GuideToPharmacology, TEND, TdgClinicalTrial

Compound: MARIMASTAT
